# mediator complex

Organism: Danio rerio
Source: Gene Ontology annotations
Aspect: cellular component
Evidence codes: IBA biological aspect of ancestor; IEA electronic annotation; ISS sequence or structural similarity

A protein complex that interacts with the carboxy-terminal domain of the largest subunit of RNA polymerase II and plays an active role in transducing the signal from a transcription factor to the transcriptional machinery. The mediator complex is required for activation of transcription of most protein-coding genes, but can also act as a transcriptional corepressor. The Saccharomyces complex contains several identifiable subcomplexes: a head domain comprising Srb2, -4, and -5, Med6, -8, and -11, and Rox3 proteins; a middle domain comprising Med1, -4, and -7, Nut1 and -2, Cse2, Rgr1, Soh1, and Srb7 proteins; a tail consisting of Gal11p, Med2p, Pgd1p, and Sin4p; and a regulatory subcomplex comprising Ssn2, -3, and -8, and Srb8 proteins. Metazoan mediator complexes have similar modular structures and include homologs of yeast Srb and Med proteins.

Genes annotated directly (4):
- med20 (mediator complex subunit 20): part of, IEA
- med4 (mediator complex subunit 4): part of, IEA
- crsp7 (cofactor required for Sp1 transcriptional activation, subunit 7): part of, IEA; ISS; IBA
- med10 (mediator complex subunit 10): part of, IEA

Genes annotated directly: part of, IEA; IBA (21):
- med1 (mediator complex subunit 1)
- med11 (mediator complex subunit 11)
- med12 (mediator complex subunit 12)
- med13a (mediator complex subunit 13a)
- med14 (mediator complex subunit 14)
- med16 (mediator complex subunit 16)
- med17 (mediator complex subunit 17)
- med18 (mediator of RNA polymerase II transcription, subunit 18 homolog (yeast))
- med19a (mediator complex subunit 19a)
- med19b (mediator complex subunit 19b)
- med1l (mediator complex subunit 1-like)
- med21 (mediator complex subunit 21)
- med22 (mediator complex subunit 22)
- med24 (mediator complex subunit 24)
- med27 (mediator complex subunit 27)
- med29 (mediator complex subunit 29)
- med31 (mediator complex subunit 31)
- med6 (mediator complex subunit 6)
- med7 (mediator complex subunit 7)
- med8 (mediator complex subunit 8)
- med9 (mediator complex subunit 9)

Genes annotated directly: part of, IBA (6):
med23, med25, med28, med30, thrap3a, zgc:112982

Identifier: GO:0016592
Synonyms: L mediator complex; Srb-mediator complex
Parent terms: is a nuclear protein-containing complex
